Organism: Xenopus tropicalis
Source: Alliance of Genome Resources disease annotations
Evidence codes: IEA electronic annotation

Associated genes (1):
- zap70 (zeta chain of T cell receptor associated protein kinase 70): implicated via orthology, IEA based on ZAP70 (Hsa)

Disease: immunodeficiency 48
A T cell deficiency characterized by a selective T cell defect where circulating T cells exclusively express CD4, CD3, and T-cell receptor-alpha/beta and not CD8 on their surfaces that has material basis in homozygous or compound heterozygous mutation in the ZAP70 gene on chromosome 2q11.2.
Identifier: DOID:0111943
Synonyms: combined immunodeficiency due to ZAP70 deficiency; IMD48; selective T-cell defect; STCD; ZAP70-related SCID; ZAP70-related severe combined immunodeficiency
Parent terms: is a autosomal recessive disease; is a T cell deficiency; is a severe combined immunodeficiency
